pancreatic acinar cell
Homo sapiens, Harmonizome dataset TISSUES Text-mining Tissue Protein Expression Evidence Scores

Cells of the pancreas that secrete digestive enzymes, the archetypal secretory cell upon which much of the early work on the sequence of events in the secretory process was done. (BRENDA Tissue and Enzyme Source Ontology, BTO_0000028)

Set type: tissue
Association: protein-tissue associations from automated text-mining of biomedical literature
Measurement: association by text-mining

Genes (357):
CCK, GRP, CCKAR, VIP, GAST, BHLHA15, CCKBR, GP2, REG3A, SST, PRSS1, CELA1, INS, SPINK1, PLA2G1B, RAB3D, PTK7, REG1A, VAMP8, CTSB, IFITM1, NLE1, DNAH8, PPY, CALM3,
CALM2, CALM1, TAC1, NMB, PNLIP, GCG, STXBP3, CEL, SCTR, PTF1A, TBC1D10B, RAB27B, RAP2B, RAB1B, SAR1A, ARF3, STX4, STX3, CELA3B, SYCN, CPA1, AMY2A, CD22, TMPRSS15, RBPJL,
TPD52, PNLIPRP1, GNAQ, TACR1, ATG16L2, RAB3A, BACE1, GNA15, STX2, RYR1, GNA11, SLC19A3, NSF, NRAS, PXN, REG1B, VMP1, XBP1, CARHSP1, ITPR3, SLC19A2, SRC, CLPS, FOXM1, SERPINI2,
AQP12A, NTS, VAMP2, HSPD1, F2RL1, JUN, PTPN3, ADCYAP1, MPO, NFKBIA, ACP3, VAMP1, YKT6, NDUFA5, NPR3, PRKD1, PYY, TMEM11, TBC1D10A, CASP3, SNAP23, DMBT1, STAT3, CRK, CELA3A,
CTRB2, KCNQ1, RNASEH2A, ITPRID2, CAPN2, USE1, RAB3B, CHGA, CTRB1, GJB1, RGS4, XRCC6, TP53, CPA6, RGS2, VAMP3, LTF, ITPR1, MEIS2, PIK3CG, RPS6, RAB26, CTRC, PKD1P6, BTC,
ZG16B, CFTR, HRAS, AQP8, PDIA5, CALCA, DPEP3, RAB15, HSP90B1, ADCY2, ALB, NME3, NME4, STYX, RPS13, DPEP2, MBOAT7, IAPP, EEF2K, MED15, RGS1, DBI, GPD1L, SLC39A5, RPAP2,
SOX9, CLCN3, MTOR, ANXA4, DNTT, MYO5C, HDLBP, ATP5MC2, ANXA13, SOD2, RBM23, ATP5MC1, RAB3C, CAMK2G, RPS6KA2, DECR1, TRPC4, ZHX2, CPB1, MAP1LC3A, EEF2, ATP6V0A1, ENDOU, SEC23A, IL1B,
NOX1, USP30, REM1, HOMER3, BAX, ATP5MC3, TMED10, PKD1, TPCN2, GATM, NFE2L1, DMRTA1, FTL, VAV2, SLC6A7, DUSP12, FTH1, MAPK3, KRAS, GUCY2C, AGR2, HSPA5, RIPK1, NPR1, MLN,
CTH, MAN2A1, CCT2, ITGA2, ATP2C2, IGSF6, FGF2, PRSS3, RAB28, TXNDC17, ERN1, CAPN5, TNF, RAB1A, SEC13, KRT7, CAMK2B, AHCYL2, GRB2, SMAD4, HNRNPH1, TRPC7, SEC24B, CCAR2, MT4,
DNM2, IL6, GRHPR, SYP, CA2, MYLK2, EIF4E, ATG5, CTSS, SLC26A6, ANXA5, PCNA, ACTG1, AKT1, NEUROD1, PHIP, SND1, NAGA, ATP2B2, MARCKS, TRH, NPTX2, ANXA6, FGF1, GLP1R,
EXOC3, CSN1S1, NPS, CDKN2A, MOGAT3, LYN, REG4, CASQ1, PGA4, PGA3, RPS6KB1, CASQ2, SUCLG2, PTPN6, SYT3, EIF2AK3, DUSP8, TERT, ATP2A1, GAL, S100P, SLC30A2, TFPI2, FCRL4, LMAN1,
SLC7A8, NR3C1, AHCYL1, INSM1, SRGN, GJB2, RAC3, EGR1, SELENOI, RAC1, BMI1, TCERG1, FOXE1, NME2, NUPR1, AKAP13, PRSS58, CLDN2, CCL2, MOGAT2, GGT2P, CDC16, GRPR, PLA2G2A, PEX10,
MUC1, SNRNP40, PSMB6, A1BG, CEACAM7, MOGAT1, KPNA3, CBLIF, GGT1, MED25, GHRL, CPA5, ATP12A, ATP4A, GMDS, STC1, GPR35, CCNI, CLEC3A, KPNA1, SLC26A3, CLEC2B, CTSE, CLEC10A, PIDD1,
NSG2, KLK1, CD79A, CPA3, GDI2, PGRMC2, XPR1, S100A6, SFN, LIPA, CHN2, AQP6, CDIPT, PER1, PER3, OLFM4, UMOD, CFAP74, SFRP1, NNMT, GPLD1, BTD, TRIM37, GPR39, TF,
LEP, BACE2, GPT2, SLC9A5, PIGR, MUC4, PER2
